# Fraser syndrome 2

Organism: Mus musculus
Source: Alliance of Genome Resources disease annotations
Evidence codes: IEA electronic annotation

A Fraser syndrome that has material basis in homozygous or compound heterozygous mutation in the FREM2 gene on chromosome 13q13.3.

Associated genes (1):
- Frem2 (Fras1 related extracellular matrix protein 2): implicated via orthology, IEA based on FREM2 (Hsa), Frem2 (Rno)

Identifier: DOID:0111407
Synonyms: FRASRS2
Parent terms: is a Fraser syndrome
